microRNA set: STK11
Species: Homo sapiens
Database: miEAA, miRTarBase mature

microRNAs (38):
hsa-miR-6785-5p, hsa-miR-4767, hsa-miR-873-5p, hsa-miR-6727-3p, hsa-miR-199a-3p, hsa-miR-6829-5p, hsa-miR-3141, hsa-miR-6890-3p, hsa-miR-6825-5p, hsa-miR-4530, hsa-miR-4723-5p, hsa-miR-4721, hsa-miR-4728-5p, hsa-miR-6795-5p, hsa-miR-604, hsa-miR-4715-3p, hsa-miR-6801-3p, hsa-miR-4446-3p, hsa-miR-4722-3p, hsa-miR-130b-3p, hsa-miR-500b-3p, hsa-miR-150-5p, hsa-miR-6810-3p, hsa-miR-6752-3p, hsa-miR-4660,
hsa-miR-6870-5p, hsa-miR-5698, hsa-miR-17-5p, hsa-miR-93-5p, hsa-miR-6887-5p, hsa-miR-7-5p, hsa-miR-149-3p, hsa-miR-646, hsa-miR-6856-3p, hsa-miR-6736-3p, hsa-miR-3943, hsa-miR-6883-5p, hsa-miR-7111-5p
